# vocal learning

Organism: Mus musculus
Source: Gene Ontology annotations
Aspect: biological process
Evidence codes: IEA electronic annotation; IMP mutant phenotype; ISO sequence orthology

A behavioral process whose outcome is a relatively long-lasting behavioral change whereby an organism modifies innate vocalizations to imitate sounds produced by others.

Genes annotated directly (3):
- D130043K22Rik (RIKEN cDNA D130043K22 gene): acts upstream of or within, IMP PMID:35419947
- Foxp2 (forkhead box P2): acts upstream of or within, IMP PMID:15983371
- Htt (huntingtin): involved in, ISO; IEA

Genes annotated directly: involved in, ISO (5):
- Cntnap2 (contactin associated protein-like 2)
- Nrxn1 (neurexin I)
- Nrxn2 (neurexin II)
- Shank3 (SH3 and multiple ankyrin repeat domains 3)
- Stra6 (stimulated by retinoic acid gene 6)

Identifier: GO:0042297
Parent terms: is a auditory behavior; is a imitative learning; is a learned vocalization behavior or vocal learning
